FAM98C (Homo sapiens): relations recorded in curated interaction databases

FAM98C interacts with CCNF (BioGRID) [PMID 36114006]; DDX1 (BioGRID) [PMID 29395067, 33961781]; DMWD (IntAct) [PMID 32814053]; DR1 (IntAct) [PMID 32814053]; FHL3 (BioGRID) [PMID 33961781]; GRN (IntAct) [PMID 32814053]; GTF2B (IntAct) [PMID 32814053]; GTF3C3 (IntAct) [PMID 32814053]; HSPB1 (IntAct) [PMID 32814053]; KIF1B (IntAct) [PMID 32814053]; NPAS1 (BioGRID) [PMID 33961781]; PLEKHA4 (BioGRID) [PMID 31091453]; RNF11 (IntAct) [PMID 32814053]; RTRAF (IntAct) [PMID 24608264]; SPRED1 (IntAct) [PMID 32814053]; TARDBP (IntAct) [PMID 32814053]; TSC1 (IntAct) [PMID 32814053]; WFS1 (IntAct) [PMID 32814053].